# negative regulation of nuclear-transcribed mRNA poly(A) tail shortening

Organism: Xenopus laevis
Source: Gene Ontology annotations
Aspect: biological process
Evidence codes: IDA direct assay; IEA electronic annotation; IMP mutant phenotype; ISS sequence or structural similarity

Any process that decreases the frequency, rate or extent of poly(A) tail shortening of a nuclear-transcribed mRNA. Poly(A) tail shortening is the decrease in length of the poly(A) tail of an mRNA from full length to an oligo(A) length.

Genes annotated directly (8):
- tent4b.L (terminal nucleotidyltransferase 4B L homeolog): acts upstream of or within, IEA
- pabpc1.L (poly(A) binding protein, cytoplasmic 1 L homeolog): acts upstream of or within, ISS; IEA
- cirbp.L (cold inducible RNA binding protein L homeolog): acts upstream of or within, ISS
- pabpc1l.S (poly(A) binding protein, cytoplasmic 1-like S homeolog): acts upstream of or within, IDA PMID:11274061; IEA
- cirbp.S (cold inducible RNA binding protein S homeolog): acts upstream of or within, IMP PMID:13679363
- pabpc1l.L (poly(A) binding protein, cytoplasmic 1-like L homeolog): acts upstream of or within, ISS; IEA
- pabpc4.L (poly(A) binding protein cytoplasmic 4 L homeolog): acts upstream of or within, IEA
- pabpc1.S (poly(A) binding protein, cytoplasmic 1 S homeolog): acts upstream of or within, IDA PMID:11274061; IDA PMID:8631310; IEA

Identifier: GO:0060212
Parent terms: is a regulation of nuclear-transcribed mRNA poly(A) tail shortening; is a negative regulation of nuclear-transcribed mRNA catabolic process, deadenylation-dependent decay
Regulates: negatively regulates nuclear-transcribed mRNA poly(A) tail shortening
